GO term: primary heart field specification
Species: Rattus norvegicus
Database: Gene Ontology annotations
Description: The process that results in the delineation of a specific region of the lateral mesoderm into the area which will form the primary beating heart tube. In mammals the primary heart field gives rise to the left ventricle.
Identifier: GO:0003138
Synonyms: FHS specification; first heart field specification
Parent terms: is a heart field specification
Aspect: biological process
Evidence codes: IEA electronic annotation; ISO sequence orthology; ISS sequence or structural similarity

Genes annotated directly (3):
- Mef2c (myocyte enhancer factor 2C): involved in, ISS; ISO
- Wnt11 (Wnt family member 11): involved in, IEA; ISO
- Wnt5a (Wnt family member 5A): involved in, ISO
